GO term: positive regulation of protein processing
Species: Caenorhabditis elegans
Database: Gene Ontology annotations
Description: Any process that increases the rate, frequency or extent of protein maturation by peptide bond cleavage.
Identifier: GO:0010954
Synonyms: positive regulation of protein maturation by peptide bond cleavage
Parent terms: is a positive regulation of proteolysis; is a regulation of protein processing; is a positive regulation of protein maturation
Regulates: positively regulates protein processing
Aspect: biological process
Evidence codes: IDA direct assay; IMP mutant phenotype

Genes annotated directly (2):
- ced-3 (Cell death protein 3 subunit p17): involved in, IMP (has input gsnl-1) PMID:26074078
- ced-4 (Cell death protein 4): involved in, IDA PMID:16208361; IDA PMID:18776901
